mafenide
Homo sapiens, DrugCentral

Targets (10):
- CA7 (carbonic anhydrase 7): pKi 7.12; enzyme
- CA14 (carbonic anhydrase 14): pKi 5.49; enzyme
- CA9 (carbonic anhydrase 9): pKi 6.99; enzyme
- CA6 (carbonic anhydrase 6): pKi 5.32; enzyme
- CA4 (carbonic anhydrase 4): pKi 5.55; enzyme
- CA1 (carbonic anhydrase 1): pKi 6.77; enzyme
- CA5B (carbonic anhydrase 5B): pKi 4.91; enzyme
- CA2 (carbonic anhydrase 2): pKi 6.77; enzyme
- CA5A (carbonic anhydrase 5A): pKi 4.56; enzyme
- CA12 (carbonic anhydrase 12): pKi 9.52; enzyme
